Matrix metalloproteinase-7 (MMP-7)
Therapeutic Target Database, successful target

Gene: MMP7
Synonyms: Uterine metalloproteinase; Pump-1 protease; PUMP1; Matrin; Matrilysin; MPSL1
Class: Peptidase
EC number: EC 3.4.24.23
Function: Activates procollagenase. Degrades casein, gelatins of types I, III, IV, and V, and fibronectin.

Drugs by highest clinical status
Approved: Prinomastat (inhibitor)
Phase 3: Marimastat (inhibitor)
Discontinued in Phase 3: BMS 275291 (inhibitor)
Terminated: BB-3644 (inhibitor); SC-44463 (inhibitor)
Investigative: Folate gamma-L-phenylalaninehydroxamic acid (inhibitor); Folate gamma-L-proline-hydroxamic acid (inhibitor); N-hydroxy-2,3-bis(phenylsulfonamido)propanamide (inhibitor); RS-39066 (inhibitor); Folate gamma-hydroxamic acid (inhibitor); 3-Benzenesulfonyl-heptanoic acid hydroxyamide (inhibitor); 3-Cyclohexanesulfonyl-heptanoic acid hydroxyamide (inhibitor); SL422 (inhibitor); SR-973 (inhibitor); IK-862 (inhibitor); MMI270 (inhibitor)
